# Hyperlysinemia I, Familial

Organism: Mus musculus
Source: PathWhiz, Enrichment Map gene sets
Note: members projected from human orthologs

Genes (13):
Aass, Aldh7a1, Slc25a2, Aadat, Gcdh, Slc7a2, Dlst, Echs1, Dld, Hadh, Pipox, Acat1, Dhtkd1

Identifier: PW000503
